# gga-miR-6674-3p

Organism: Gallus gallus
Source: miRDB v6.0
Method: targets predicted by MirTarget, scored from 50 to 100; a score above 80 is most likely real

Predicted targets, score 80 to 90 (14):
- ANTXR2 (ANTXR cell adhesion molecule 2)
- CELA2A (chymotrypsin like elastase family member 2A)
- IFT81 (intraflagellar transport 81)
- M6PR (mannose-6-phosphate receptor, cation dependent)
- NRDE2 (NRDE-2, necessary for RNA interference, domain containing)
- NUP133 (nucleoporin 133)
- PLEKHA3 (pleckstrin homology domain containing A3)
- POU1F1 (POU class 1 homeobox 1)
- SMIM5 (small integral membrane protein 5)
- SNCA (synuclein alpha)
- SYNE2 (spectrin repeat containing nuclear envelope protein 2)
- TTLL2 (tubulin tyrosine ligase like 2)
- USP14 (ubiquitin specific peptidase 14)
- XRCC5 (X-ray repair cross complementing 5)

Predicted targets, score 90 to 100 (3):
SYNDIG1L, FXR1, ELAVL2

Transcript models since retired from RefSeq, score 80 or more (16):
- XM_004942683
- XM_004942684
- XM_004942685
- XM_004942686
- XM_015280736
- XM_015284051
- XM_015287887
- XM_015289543
- XM_015289544
- XM_015289545
- XM_015289547
- XM_015290041
- XM_015290560
- XM_015295193
- XM_015298224
- XM_421969
